microRNA set: KIAA1598
Species: Homo sapiens
Database: miEAA, NPInter mature

microRNAs (101):
hsa-miR-103a-2-5p, hsa-miR-106a-3p, hsa-miR-107, hsa-miR-10b-3p, hsa-miR-1179, hsa-miR-1184, hsa-miR-1224-3p, hsa-miR-126-3p, hsa-miR-1278, hsa-miR-130a-3p, hsa-miR-1324, hsa-miR-138-1-3p, hsa-miR-141-3p, hsa-miR-144-3p, hsa-miR-145-3p, hsa-miR-154-3p, hsa-miR-155-3p, hsa-miR-16-1-3p, hsa-miR-16-2-3p, hsa-miR-183-3p, hsa-miR-18a-3p, hsa-miR-1911-3p, hsa-miR-195-3p, hsa-miR-19a-3p, hsa-miR-19b-1-5p,
hsa-miR-19b-2-5p, hsa-miR-200a-3p, hsa-miR-2053, hsa-miR-20b-3p, hsa-miR-2115-3p, hsa-miR-217-5p, hsa-miR-219a-2-3p, hsa-miR-221-3p, hsa-miR-222-3p, hsa-miR-2276-3p, hsa-miR-2278, hsa-miR-23a-3p, hsa-miR-23b-3p, hsa-miR-23c, hsa-miR-26b-3p, hsa-miR-27b-3p, hsa-miR-29b-2-5p, hsa-miR-300, hsa-miR-302c-3p, hsa-miR-3119, hsa-miR-3120-3p, hsa-miR-3133, hsa-miR-3184-3p, hsa-miR-3188, hsa-miR-32-3p,
hsa-miR-323a-3p, hsa-miR-323b-3p, hsa-miR-335-3p, hsa-miR-338-3p, hsa-miR-340-3p, hsa-miR-371a-3p, hsa-miR-374b-3p, hsa-miR-381-3p, hsa-miR-382-3p, hsa-miR-412-3p, hsa-miR-421, hsa-miR-423-5p, hsa-miR-4251, hsa-miR-4269, hsa-miR-4274, hsa-miR-4307, hsa-miR-4310, hsa-miR-4328, hsa-miR-487a-3p, hsa-miR-490-3p, hsa-miR-496, hsa-miR-498-5p, hsa-miR-505-3p, hsa-miR-509-3-5p, hsa-miR-509-3p,
hsa-miR-515-3p, hsa-miR-519e-3p, hsa-miR-532-3p, hsa-miR-539-5p, hsa-miR-545-3p, hsa-miR-548a-5p, hsa-miR-548b-3p, hsa-miR-548d-3p, hsa-miR-548i, hsa-miR-548t-5p, hsa-miR-556-3p, hsa-miR-593-3p, hsa-miR-606, hsa-miR-607, hsa-miR-613, hsa-miR-622, hsa-miR-630, hsa-miR-649, hsa-miR-654-3p, hsa-miR-874-3p, hsa-miR-877-3p, hsa-miR-892a, hsa-miR-920, hsa-miR-935, hsa-miR-938,
hsa-miR-944
